acetyl-CoA biosynthetic process
Homo sapiens, miEAA, miRPathDB GO Biological process mature

microRNAs (1):
- hsa-miR-22-3p
